Gene list: esophageal gland
Species: Homo sapiens
Database: Harmonizome dataset TISSUES Text-mining Tissue Protein Expression Evidence Scores
Description: One of the racemose glands in the walls of the esophagus that in humans are small and serve principally to lubricate the food but in some birds secrete a milky fluid on which the young are fed. (BRENDA Tissue and Enzyme Source Ontology, BTO_0003634)
Set type: tissue
Association: protein-tissue associations from automated text-mining of biomedical literature
Measurement: association by text-mining

Genes (33):
ENG, GCM1, OCM2, OCM, TCN1, AZGP1, KRT7, PROC, SP3, CA6, TCN2, TMEM11, KRT20, PGC, YME1L1, MUC5B, GSS, MUC6, LARS1, SERPINB6, CBLIF, HSD11B2, LGALS7, CALR, KRT5,
IGHV3-30, ACP3, NR3C2, LAP3, EDA, CTSB, LTF, ACTB
